Organism: Homo sapiens
Source: Enrichr library lncHUB lncRNA Co-Expression
Set type: genes whose expression correlates most with the named gene across public RNA-seq samples
Resource: https://amp.pharm.mssm.edu/lnchub/

Genes (100):
FLNA RASSF3 TRPC4 TGFB1I1 HMCN2 RAB9B LSM11 SETMAR MSRB3 NIBAN1 ITGA8 PPP1R14A RAP1A ITGA7 IL17B ACTA2 ILK KANK2 SLC24A3 CCDC81 PPP1R12B TTLL7 ANGPTL1 FBXL22 POPDC2
SBSPON C8orf88 TPM2 RPE65 SGCA GID4 BAG2 NEURL1B MICAL1 WDR1 CACNA1C KIAA0753 JPH2 RAB23 KCNMB1 SMTN ASB2 FBLN7 PCSK7 SYNC MRGPRF NMUR1 RASL12 SLMAP SPOP
PLXNA4 NEXN PDLIM3 PPP1R12A TMEM47 SYNPO2 PGM5 MYH11 TAGLN EMILIN1 CSRP1 MYLK KCNH2 ALDH1B1 TAF10 NT5M CASQ2 TSPAN2 C11orf96 CALD1 TCF23 SPEG CFL2 RBPMS FHL3
MAPK7 DACT3 SERTM2 LMOD1 SELENOM SMIM10 PTGES3L AOC3 CNN1 TPM1 MYOCD PLN ACTG2 TES MOB2 NTF3 DMD LMO1 MYL9 CDKN2C SH3BGR NDE1 GPR21 IRAG1 GIPC3

Gene list: LINC02722
